Gene list: gsy-1
Species: Caenorhabditis elegans
Database: WormEnrichr library PPI Hubs BioGRID 2018
Set type: interaction partners of the named gene

Genes (10):
- sdz-38 (C2H2-type domain-containing protein)
- pbs-6 (Proteasome subunit beta type-1)
- gei-4 (BZIP domain-containing protein)
- dnc-4 (Dynactin subunit 4)
- taf-9 (Transcription initiation factor TFIID subunit 9)
- pmk-1 (Mitogen-activated protein kinase pmk-1)
- npp-8 (Nucleoporin Nup133/Nup155-like C-terminal domain-containing protein;Nucleoporin Nup133/Nup155-like N-terminal domain-containing protein;Nucleoporin_N domain-containing protein)
- pat-12 (Protein pat-12)
- tpst-2 (Putative protein-tyrosine sulfotransferase)
- bir-1 (Chromosomal passenger complex protein bir-1)
